Organism: Homo sapiens
Source: Alliance of Genome Resources disease annotations
Evidence codes: IAGP association of genotype and phenotype

Associated genes (1):
- RPGRIP1L (RPGRIP1 like): implicated, IAGP

Disease: Meckel syndrome 5
A Meckel syndrome that has material basis in an autosomal recessive mutation of the RPGRIP1L gene on chromosome 16q12.2.
Identifier: DOID:0070119
Synonyms: Meckel-Gruber syndrome, type 5; Meckel syndrome type 5; MKS5
Parent terms: is a Meckel syndrome; is a polycystic kidney disease; is a Encephalocele
